Curated Gene Ontology annotations of one organism
Evidence codes: ISS sequence or structural similarity

glycerol kinase activity (molecular function, GO:0004370)
- glpK (Glycerol kinase): enables, ISS

protein homodimerization activity (molecular function, GO:0042803)
- hemF (Oxygen-dependent coproporphyrinogen-III oxidase): enables, ISS

glycerol metabolic process (biological process, GO:0006071)
- glpK: involved in, ISS

Organism: Vibrio atlanticus LGP32
